Organism: Saccharomyces cerevisiae S288C
Source: Alliance of Genome Resources disease annotations
Evidence codes: IEA electronic annotation

Associated genes (1):
- IRR1 (cohesin subunit IRR1): implicated via orthology, IEA based on STAG3 (Hsa)

Disease: primary ovarian insufficiency 8
A primary ovarian insufficiency that has material basis in homozygous mutation in the STAG3 gene on chromosome 7q22.
Identifier: DOID:0080865
Synonyms: POF8; premature ovarian failure 8; primary ovarian failure 8
Parent terms: is a autosomal recessive disease; is a primary ovarian insufficiency
